regulation of cyclin-dependent protein serine/threonine kinase activity
Candida dubliniensis CD36, Gene Ontology annotations

Any process that modulates the frequency, rate or extent of cyclin-dependent protein serine/threonine kinase activity.

Identifier: GO:0000079
Synonyms: regulation of CDK activity
Parent terms: is a regulation of protein serine/threonine kinase activity
Child terms with annotated genes: positive regulation of cyclin-dependent protein serine/threonine kinase activity (1)
Aspect: biological process
Evidence codes: IEA electronic annotation

Genes annotated directly: acts upstream of or within, IEA (9):
CCN1, CD36_64320, CD36_82730, CLG1, CLN3, PCL1, PCL2, PCL5, PCL7

Further genes annotated to more specific terms (1):
TFB3
